Disease: Muckle-Wells syndrome
Species: Rattus norvegicus
Database: Rat Genome Database disease ontology annotations
Description: A syndrome characterized by episodic skin rash, arthralgias, and fever associated with late-onset sensorineural deafness and renal amyloidosis that has material basis in heterozygous mutation in the NLRP3 gene on chromosome 1q44.
Identifier: DOID:0050854
Synonyms: CAPS2; cryopyrin-associated periodic syndrome 2; FAMILIAL AMYLOID NEPHROPATHY WITH URTICARIA AND DEAFNESS; MWS; neutrophilic urticaria; UDA syndrome
Parent terms: is a autosomal dominant disease; is a urticaria; is a Cryopyrin-Associated Periodic Syndromes; is a Deafness; is a amyloidosis
Evidence codes: ISO sequence orthology

Genes annotated directly (2):
- Il1rn (interleukin 1 receptor antagonist): ISO PMID:22146561
- Nlrp3 (NLR family, pyrin domain containing 3): ISO from OMIM; ISO from ClinVar PMID:11687797
